Signature: Viral_Boccardo09_41genes
Species: Homo sapiens
Database: GeneSigDB
Description: Table I. Name and function of the 41 genes differentially expressed between TNF-sensitive and TNF resistant cells (fold . 1.5 or fold   1.5)
Tissue: Viral
Study organism: Human
Platform: Custom cDNA Array
Source paper: PMID 20042637, Table11

Genes (36):
- AATF (apoptosis antagonizing transcription factor)
- ACTR3 (actin related protein 3)
- ATG16L2 (autophagy related 16 like 2)
- BRI3BP (BRI3 binding protein)
- BST2 (bone marrow stromal cell antigen 2)
- BTBD6 (BTB domain containing 6)
- CAMP (cathelicidin antimicrobial peptide)
- CCHCR1 (coiled-coil alpha-helical rod protein 1)
- CCNA2 (cyclin A2)
- CCNB2 (cyclin B2)
- CDKN1B (cyclin dependent kinase inhibitor 1B)
- CENPF (centromere protein F)
- CIAO2B (cytosolic iron-sulfur assembly component 2B)
- ENOSF1 (enolase superfamily member 1)
- FAF1 (Fas associated factor 1)
- FAM50A (family with sequence similarity 50 member A)
- FUS (FUS DNA/RNA binding protein)
- IFI44 (interferon induced protein 44)
- IFI44L (interferon induced protein 44 like)
- IL6R (interleukin 6 receptor)
- INSR (insulin receptor)
- JMJD1C (jumonji domain containing 1C)
- LBR (lamin B receptor)
- LRRC37A2 (leucine rich repeat containing 37 member A2)
- MRPL53 (mitochondrial ribosomal protein L53)
- POLD1 (DNA polymerase delta 1, catalytic subunit)
- PON2 (paraoxonase 2)
- RGL2 (ral guanine nucleotide dissociation stimulator like 2)
- SCCPDH (saccharopine dehydrogenase (putative))
- SERPINF1 (serpin family F member 1)
- SLC25A19 (solute carrier family 25 member 19)
- TACC3 (transforming acidic coiled-coil containing protein 3)
- TCF19 (transcription factor 19)
- TK1 (thymidine kinase 1)
- UBE2C (ubiquitin conjugating enzyme E2 C)
- ZWINT (ZW10 interacting kinetochore protein)
